C18orf21 (Homo sapiens): relations recorded in MSigDB transcription factor motif sets

C18orf21 has its expression controlled by CEBPA; ELK1.